# WEE1 human kinase ARCHS4 coexpression

Organism: Homo sapiens
Source: Enrichr library ARCHS4 Kinases Coexp
Set type: genes whose expression correlates most with the named gene across public RNA-seq samples
Resource: http://amp.pharm.mssm.edu/archs4

Genes (299):
HMGB2, USP1, PRIM2, SRSF2, SMC2, HSFY3P, DSCC1, CCNB2, EZH2, NUDT21, DEK, ZC3HC1, NUF2, EIF1AX, C13orf42, CHEK1, NEK2, KIF4A, BRIP1, DIAPH3, TPX2, SPDL1, DNTTIP2, MCM7, DNA2,
ARHGAP11B, CSE1L, ARHGAP11A, RP11-255H23.2, NUSAP1, VRK1, SINHCAF, RRM1, TRIM59, ANKRD18CP, ZNF93, DEPDC1B, HACD3, SMC1A, DHX33, POLQ, ECT2, CENPA, CCNB1, PARPBP, ZIK1, BARD1, CDCA2, LSM12, RUMY1,
ARHGAP42, PLK1, NASP, IGF2BP1, MASTL, SMC4, PAICS, LCOR, ESCO2, PLK4, CCDC14, RUMY2, AGPAT5, UBA2, CENPU, SKA1, HMGB3P4, DMRT1, C18orf54, BRCA2, NFE2L3, ZFP42, CCNA2, DDIAS, SLC38A2,
RFWD3, JADE1, TRIM71, TFAP2C, PTCD3, RIF1, CDCA3, CDCA7L, RSF1, ENAH, ZNF850, RAD1, POLE2, IGF2BP3, SMARCC1, CDCA5, LYPLA1, SGO1, HELLS, EXOSC9, SOCS4, PMAIP1, TSN, PLEKHA5, MTA3,
KIF2C, CDC6, ILF2, PBK, PSIP1, WAPL, SNX5, SSB, CDK1, INTS6, CCT4, BLM, MCM6, POLA1, LRPPRC, U2SURP, CKAP2, NDC80, RAN, G2E3, PIMREG, DLGAP5, TTK, OIP5, GMNN,
GINS1, METAP2, HAUS8, BEND3, SKA3, RUMY3, IPO5, STRBP, VMA21, MSH2, ABHD12B, RBMX, EIF4E, WDHD1, PRR11, SPAG5, TGIF1, KIF15, ZNF714, TGS1, ADGRA3, KNOP1, TMPO, BUB1B, HMGB3P9,
ZFX, SUPT16H, MKI67, BIRC5, GTF3C4, CENPE, NAA15, UST, PRKDC, STIL, SRPK1, AURKB, CENPI, RYK, IARS1, MTREX, RMI2, CDC20, CKAP5, MAD2L1, MCM10, ASPM, NOP58, BMS1, SAE1,
TICRR, CENPQ, TFCP2, AC004893.10, KPNA2, MCM4, HAUS6, RBPMS, NUP58, NUP54, AK4, FBXO45, BZW2, XPO1, PCNA, RBM26, ZNF367, REV1, ZWILCH, USP44, CEP78, RFC3, KIF20B, TOR1AIP2, AEN,
TET1, CDC25A, CEBPZ, ZNF561, CENPN, TOP2A, HMMR, CBX5, GAN, BUB1, MIS18BP1, NEMP1, FZD7, CCNF, WDR76, MMS22L, DEPDC1, TDRD9, ATAD5, SEPHS1, MCM8, HNRNPU, GJC1, KIF20A, DNMBP,
NANOG, KNTC1, PGM3, FANCD2, RRAS2, SRSF3, FBXO5, XRCC5, FANCI, CCT2, QSER1, BUB3, KIF14, MELK, HSPD1, DTL, ZNF121, RCC2, SRSF10, TULP3, CCNYL1, NUP155, ZGRF1, RANBP17, PPAT,
GTSE1, ERCC6L, TGIF2, SLC16A1, NCAPH, SEMA6A, RBBP8, IMPACT, DHFR, KIF23, CKAP2L, G3BP1, HAT1, GEN1, SACK1D, DESI2, CTPS1, ZNF195, TRA2B, SALL4, RAD21, CCT6A, RNF138, ZNF207, REST,
HNRNPD, ARL6IP1, ADAM1A, PSMD12, SMC3, ORC1, MTHFD2, PAWR, CKS2, MSH6, MORF4L1, KIF11, TSC22D2, UACA, SGO2, HJURP, SENP1, TBL1XR1, E2F8, CTTN, NDC1, DSN1, NCAPG, CCDC138
